# COL14A1

Organism: Homo sapiens
Source: miEAA, NPInter mature

microRNAs (2):
hsa-miR-324-3p, hsa-miR-370-3p
